# nuclear estrogen receptor activity

Organism: Homo sapiens
Source: Gene Ontology annotations
Aspect: molecular function
Evidence codes: IBA biological aspect of ancestor; IDA direct assay; IEA electronic annotation; IMP mutant phenotype; NAS non-traceable author statement; TAS traceable author statement

A nuclear receptor activity regulated by estrogen binding and modulating the transcription of specific gene sets transcribed by RNA polymerase II.

Genes annotated directly (4):
- ESR1 (estrogen receptor 1): enables, TAS PMID:11004670; IDA PMID:15831516; NAS PMID:3753802; IDA PMID:9841876; 1 more
- ESR2 (estrogen receptor 2): enables, TAS PMID:11181953; IDA PMID:19126643; IDA PMID:24033289; IMP PMID:29261182; 2 more
- GPER1 (G protein-coupled estrogen receptor 1): enables, IDA PMID:15539556; IDA PMID:15705806; IBA; IEA
- PDE3A (phosphodiesterase 3A): enables, IDA (part of apoptotic signaling pathway; has input SLFN12) PMID:31420216; IDA (part of apoptotic signaling pathway; occurs in cytosol; has input SLFN12) PMID:35104454

Identifier: GO:0030284
Parent terms: is a nuclear steroid receptor activity
